gamma-aminobutyric acid signaling pathway
Caenorhabditis elegans, Gene Ontology annotations

The series of molecular signals generated by the binding of gamma-aminobutyric acid (GABA, 4-aminobutyrate), an amino acid which acts as a neurotransmitter in some organisms, to its receptor on the surface of a target cell.

Identifier: GO:0007214
Synonyms: 4-aminobutanoate signaling pathway; 4-aminobutanoate signalling pathway; 4-aminobutyrate signaling pathway; 4-aminobutyrate signalling pathway; GABA signaling pathway; GABA signalling pathway
Parent terms: is a cell-cell signaling
Aspect: biological process
Evidence codes: IBA biological aspect of ancestor

Genes annotated directly (3):
- gbb-1 (G-protein coupled receptors family 3 profile domain-containing protein;Gamma-aminobutyric acid type B receptor subunit 1): involved in, IBA
- gbb-2 (Gamma-aminobutyric acid type B receptor subunit 2): involved in, IBA
- pll-1 (Phosphoinositide phospholipase C): involved in, IBA
